chr4p16
Homo sapiens, MSigDB 2026.2.Hs, positional gene sets

Ensembl 116 genes in cytogenetic band chr4p16

Exact source: Ensembl 116 human gene annotation on the GRCh38.p14 reference chromosomes only.

Members (240):
SLC49A3-AS1 FGFRL1 WFS1 USP17L26 ZFYVE28 CTBP1 EVA1CP2 C4orf50 NICOL1 ADD1 LINC02600 GRPEL1 RIDAP2 DEFB130D MIR4798 MIR4274 ZNF721 RNF4 MIR548I2 OR7E83P NSG1 CPLX1-AS1 LINC02447 RNA5SP154 CTBP1-DT
MRFAP1L1-DT NOP14-AS1 MRFAP1L2 ENSG00000228919 SLBP STX18 UNC93B7 OR7E85P ABCA11P RNA5SP152 OTOP1 TMEM129 ENSG00000294286 LINC00955 SH3BP2 LINC01587 UNC93B4 VPS51P13 DGKQ ENSG00000300904 LETM1 EVC UNC93B8 ZNF876P TRMT44
STK32B WDR1 GAK-AS1 FAM90A26 SPICP5 ZNF519P4 ENPP7P9 SNRPCP16 UVSSA RPS3AP19 RN7SL589P ENPP7P11 TMEM175 LINC02517 RNF212-DT CRMP1 SLC26A1 SCARNA22 MRFAP1-AS1 PCGF3-AS2 TMED11P SNRPCP13 RNA5SP155 MAEA-DT USP17L12
PPP2R2C RNF212 OR7E43P ASPNAT NSD2 MXD4 GMPSP1 RPS24P11 SPON2 HTRA3 MIR571 FAM53A BLOC1S4 OR7E103P ALG1L7P LINC02481 USP17L20 MIR378D1 SLC49A3 HTRA3-AS1 LINC02171 RPL7AP29 BNIP3P41 WDR1-AS1 CPLX1
STK32B-DT OR7E84P MAN2B2 USP17L13 NOP14 CLNK-AS1 ACOX3 FAM193A MRFAP1L1 USP17L15 CFAP184 GRK4 HTT USP17L16P HTT-AS VPS51P7 LINC02482 DRD5 TADA2B USP17L28 WEE1P1 TBC1D14 USP17L24 USP17L6P USP17L14P
MAEA MIR4800 PCGF3 USP17L18 USP17L10 OR7E86P RAF1P1 EVA1CP1 FGFR3 AFAP1-AS1 ENPP7P10 ZNF518B PSAPL1 LINC03159 CFAP99 DEFB131A USP17L23 COX6B1P5 RN7SKP113 OR7E35P AFAP1-AS2 DOK7 MSX1 ENSG00000288075 TMEM271
USP17L21 FAM86MP USP17L29 RN7SKP36 PDE6B GPR78 MIR95 ZBTB49 FAM86KP LDHAP1 OR7E99P ENSG00000212458 SORCS2 RGS12 USP17L19 ZNF595 OR7E111FP SH3TC1 POLN ADRA2C HAUS3 HGFAC CFAP184-OT1 OR7E85BP OR7E163P
S100P LINC02498 ENSG00000307864 MIR3138 USP17L27 VPS51P18 KIAA0232 FAM86EP PCGF3-AS1 USP17L9P NKX1-1 DEFB108F CPZ ENSG00000284684 MIR943 CLNK LRPAP1 ATP5ME TNIP2 OR7E162P ABLIM2 CTBP1-AS ZNF141 HMX1 RPS3AP16
ZNF732 GAK SLC2A9-AS1 RNF4-DT JAKMIP1 ZNF718 NELFA RNU6-204P JAKMIP1-DT MYL5 STX18-IT1 LYAR USP17L30 USP17L22 USP17L11 EVC2 SLC2A9 ENSG00000250915 IDUA SLC75A1 RN7SKP275 RN7SKP292 STX18-AS1 PIGG USP17L17
PDE6B-AS1 AFAP1 ALG1L3P USP17L25 MSANTD1 TACC3 CYTL1 RPS7P15 USP17L5 RNA5SP153 NEUID TMEM128 MRFAP1 ALG1L14P LINC01396
